Organism: Homo sapiens
Source: TFLink, small- and large-scale evidence (part 3 of 4)

Targets, continued:
MSL2, MSL3, MSMO1, MSMP, MSN, MSR1, MSRA, MSRB1, MSRB2, MST1, MST1R, MSTO1, MSX1, MT-ATP6, MT-ATP8, MT-CO1, MT-CO2, MT-ND2, MT-ND4, MT-ND4L, MT1F, MT1M, MT1X, MT2A, MTA1,
MTA2, MTA3, MTAP, MTARC1, MTARC2, MTBP, MTCH1, MTCH2, MTCL1, MTCL2, MTCL3, MTDH, MTERF1, MTERF2, MTERF3, MTERF4, MTF1, MTF2, MTFMT, MTFP1, MTFR1, MTFR1L, MTFR2, MTG1, MTG2,
MTHFD1, MTHFD1L, MTHFD2, MTHFD2L, MTHFR, MTHFS, MTHFSD, MTIF2, MTIF3, MTLN, MTM1, MTMR1, MTMR10, MTMR11, MTMR12, MTMR14, MTMR3, MTMR4, MTMR8, MTMR9, MTNAP1, MTO1, MTOR, MTPAP, MTPN,
MTR, MTRES1, MTREX, MTRF1, MTRF1L, MTRFR, MTRNR2L1, MTRNR2L12, MTRNR2L8, MTRR, MTSS1, MTSS2, MTTP, MTURN, MTUS1, MTUS2, MTX1, MTX2, MTX3, MUC1, MUC12, MUC13, MUC17, MUCL1, MUL1,
MUS81, MUTYH, MVB12A, MVD, MVK, MVP, MX1, MX2, MXD1, MXD3, MXD4, MXI1, MXRA7, MYB, MYBBP1A, MYBL1, MYBL2, MYBPC1, MYBPC2, MYC, MYCBP, MYCBP2, MYCBPAP, MYCL, MYCN,
MYD88, MYDGF, MYEF2, MYEOV, MYG1, MYH10, MYH15, MYH6, MYH9, MYL11, MYL12A, MYL12B, MYL4, MYL5, MYL6, MYL6B, MYLIP, MYLK, MYLK3, MYNN, MYO10, MYO15A, MYO15B, MYO16, MYO18A,
MYO19, MYO1A, MYO1B, MYO1C, MYO1D, MYO1E, MYO1F, MYO1G, MYO1H, MYO3A, MYO3B, MYO5A, MYO5B, MYO5C, MYO6, MYO7A, MYO9A, MYO9B, MYOF, MYOM1, MYOM2, MYOM3, MYORG, MYPOP, MYRF,
MYSM1, MYZAP, MZB1, MZF1, MZT1, MZT2A, MZT2B, N4BP1, N4BP2, N4BP2L1, N4BP2L2, N4BP3, NAA10, NAA15, NAA16, NAA20, NAA25, NAA30, NAA35, NAA38, NAA40, NAA50, NAA60, NAA80, NAAA,
NAALAD2, NAALADL2, NAB1, NAB2, NABP1, NABP2, NACA, NACC1, NACC2, NADK, NADK2, NADSYN1, NAE1, NAF1, NAGA, NAGK, NAGLU, NAGPA, NAGS, NAIF1, NALCN, NALF2, NAMPT, NANOS1, NANOS3,
NANP, NANS, NAP1L1, NAP1L2, NAP1L3, NAP1L4, NAPA, NAPB, NAPEPLD, NAPG, NAPRT, NAPSA, NARF, NARS1, NARS2, NASP, NAT1, NAT10, NAT9, NATD1, NAV1, NAV2, NAXD, NAXE, NBAS,
NBDY, NBEA, NBEAL1, NBEAL2, NBL1, NBN, NBPF1, NBPF11, NBPF12, NBPF14, NBPF19, NBPF26, NBPF3, NBR1, NCALD, NCAM1, NCAM2, NCAPD2, NCAPD3, NCAPG, NCAPG2, NCAPH, NCAPH2, NCBP1, NCBP2,
NCBP2AS2, NCBP2L, NCBP3, NCDN, NCEH1, NCF2, NCF4, NCK1, NCK2, NCKAP1, NCKAP1L, NCKAP5L, NCKIPSD, NCLN, NCMAP, NCOA1, NCOA2, NCOA3, NCOA4, NCOA5, NCOA6, NCOA7, NCOR1, NCOR2, NCR2,
NCR3, NCSTN, NDC1, NDC80, NDE1, NDEL1, NDFIP2, NDNF, NDOR1, NDRG1, NDRG2, NDRG3, NDRG4, NDST2, NDST3, NDUFA1, NDUFA10, NDUFA11, NDUFA12, NDUFA13, NDUFA2, NDUFA3, NDUFA5, NDUFA6, NDUFA7,
NDUFA8, NDUFA9, NDUFAB1, NDUFAF1, NDUFAF2, NDUFAF3, NDUFAF4, NDUFAF5, NDUFAF6, NDUFAF7, NDUFAF8, NDUFB1, NDUFB10, NDUFB11, NDUFB2, NDUFB3, NDUFB4, NDUFB5, NDUFB6, NDUFB7, NDUFB8, NDUFB9, NDUFC1, NDUFC2, NDUFC2-KCTD14,
NDUFS1, NDUFS2, NDUFS3, NDUFS4, NDUFS5, NDUFS6, NDUFS7, NDUFS8, NDUFV1, NDUFV2, NDUFV3, NECAB3, NECAP1, NECAP2, NECTIN1, NECTIN2, NECTIN3, NEDD1, NEDD4, NEDD4L, NEDD8, NEDD8-MDP1, NEDD9, NEGR1, NEIL1,
NEIL2, NEIL3, NEK1, NEK10, NEK11, NEK2, NEK3, NEK4, NEK5, NEK6, NEK7, NEK8, NEK9, NELFA, NELFB, NELFCD, NELFE, NELL2, NEMF, NEMP1, NEMP2, NENF, NEO1, NES, NET1,
NEU1, NEU3, NEU4, NEURL1, NEURL1B, NEURL2, NEURL3, NEURL4, NEUROD4, NEUROG2, NEUROG3, NF1, NF2, NFASC, NFAT5, NFATC1, NFATC2, NFATC2IP, NFATC3, NFATC4, NFE2L1, NFE2L2, NFE2L3, NFIA, NFIB,
NFIC, NFIL3, NFIX, NFKB1, NFKB2, NFKBIA, NFKBIB, NFKBID, NFKBIE, NFKBIL1, NFKBIZ, NFRKB, NFS1, NFU1, NFX1, NFXL1, NFYA, NFYB, NFYC, NGDN, NGFR, NGLY1, NGRN, NHEJ1, NHERF1,
NHERF2, NHLRC1, NHLRC2, NHLRC3, NHLRC4, NHP2, NHSL1, NHSL2, NHSL3, NIBAN1, NIBAN2, NIBAN3, NICN1, NICOL1, NID1, NIF3L1, NIFK, NIN, NINJ1, NINJ2, NIP7, NIPA1, NIPA2, NIPAL1, NIPAL2,
NIPAL3, NIPBL, NIPSNAP1, NIPSNAP2, NIPSNAP3A, NIPSNAP3B, NISCH, NIT1, NIT2, NKAIN1, NKAIN2, NKAIN3, NKAIN4, NKAP, NKAPD1, NKAPL, NKD1, NKG7, NKIRAS1, NKIRAS2, NKRF, NKTR, NKX2-3, NKX3-1, NLE1,
NLGN1, NLGN2, NLK, NLN, NLRC3, NLRC4, NLRC5, NLRP1, NLRP11, NLRP14, NLRP2, NLRP3, NLRP4, NLRP7, NLRX1, NMB, NMD3, NME1, NME2, NME3, NME5, NME6, NME7, NME9, NMI,
NMNAT1, NMNAT3, NMRAL1, NMRK1, NMT1, NMT2, NMU, NMUR1, NNMT, NNT, NOA1, NOAZFP, NOB1, NOC2L, NOC3L, NOC4L, NOCT, NOD1, NOD2, NOG, NOL10, NOL11, NOL12, NOL3, NOL4L,
NOL6, NOL7, NOL8, NOL9, NOLC1, NOM1, NOMO1, NONO, NOP10, NOP14, NOP16, NOP2, NOP53, NOP56, NOP58, NOP9, NOPCHAP1, NOS1AP, NOS3, NOSIP, NOTCH1, NOTCH2NLA, NOTCH4, NOTUM, NOX5,
NOXA1, NOXO1, NPAS1, NPAS2, NPAT, NPC1, NPC2, NPDC1, NPEPL1, NPEPPS, NPFF, NPHP1, NPHP3, NPHP4, NPHS2, NPIPB2, NPL, NPLOC4, NPM1, NPM2, NPM3, NPNT, NPPB, NPPC, NPR1,
NPR2, NPR3, NPRL2, NPRL3, NPTN, NPW, NPY1R, NQO1, NQO2, NR1D1, NR1D2, NR1H2, NR1H3, NR1H4, NR1I2, NR2C1, NR2C2, NR2C2AP, NR2F1, NR2F2, NR2F6, NR3C1, NR3C2, NR4A1, NR4A2,
NR4A3, NR6A1, NRARP, NRAS, NRBF2, NRBP1, NRBP2, NRCAM, NRDC, NRDE2, NREP, NRF1, NRG1, NRG2, NRG3, NRG4, NRGN, NRIP1, NRL, NRM, NRN1, NRN1L, NRP1, NRP2, NRROS,
NRSN2, NRXN1, NRXN2, NRXN3, NSA2, NSD1, NSD2, NSD3, NSDHL, NSFL1C, NSG1, NSG2, NSL1, NSMAF, NSMCE1, NSMCE2, NSMCE3, NSMCE4A, NSMF, NSRP1, NSUN2, NSUN3, NSUN4, NSUN5, NSUN6,
NT5C, NT5C1A, NT5C2, NT5C3A, NT5C3B, NT5DC1, NT5DC2, NT5DC3, NT5DC4, NT5E, NT5M, NTAN1, NTAQ1, NTF3, NTHL1, NTM, NTMT1, NTN1, NTN4, NTNG1, NTPCR, NTRK1, NTRK2, NTRK3, NTS,
NUAK2, NUB1, NUBP1, NUBP2, NUBPL, NUCB1, NUCB2, NUCKS1, NUCLEOLIN, NUDC, NUDCD1, NUDCD2, NUDCD3, NUDT1, NUDT11, NUDT12, NUDT13, NUDT15, NUDT16, NUDT16L1, NUDT17, NUDT18, NUDT19, NUDT2, NUDT21,
NUDT22, NUDT3, NUDT4, NUDT4B, NUDT5, NUDT6, NUDT7, NUDT8, NUDT9, NUF2, NUFIP1, NUFIP2, NUGGC, NUMA1, NUMB, NUMBL, NUP107, NUP133, NUP153, NUP155, NUP160, NUP188, NUP205, NUP210, NUP214,
NUP35, NUP37, NUP42, NUP43, NUP50, NUP54, NUP58, NUP62, NUP62CL, NUP85, NUP88, NUP93, NUP98, NUS1, NUSAP1, NUTF2, NUTM1, NVL, NXF1, NXPE2, NXPE3, NXPH3, NXPH4, NXT1, NXT2,
NYAP1, OAF, OARD1, OAS1, OAS2, OAS3, OASL, OAT, OAZ1, OAZ2, OAZ3, OBI1, OBSCN-AS1, OBSL1, OCC1, OCEL1, OCIAD1, OCIAD2, OCLN, OCRL, OCSTAMP, ODAD1, ODAD2, ODAD3, ODAD4,
ODAPH, ODC1, ODF2, ODF2L, ODR4, OFD1, OGA, OGDH, OGDHL, OGFOD1, OGFOD2, OGFOD3, OGFR, OGFRL1, OGG1, OGN, OGT, OIP5, OLA1, OLFM1, OLFM2, OLFML2A, OLFML2B, OLFML3, OLIG2,
OLR1, OMA1, OMD, OOSP1, OPA1, OPA3, OPN3, OPN5, OPRL1, OPTN, OR10J3, OR11G2, OR13G1, OR1N2, OR2AG2, OR2L13, OR2L3, OR2M5, OR2V2, OR4D11, OR51A7, OR51D1, OR51E2, OR51J1, OR51V1,
OR52E5, OR52K1, OR52N2, OR9A4, ORAI1, ORAI2, ORAI3, ORC1, ORC2, ORC3, ORC4, ORC5, ORC6, ORMDL1, ORMDL2, ORMDL3, OS9, OSBP, OSBP2, OSBPL11, OSBPL1A, OSBPL2, OSBPL3, OSBPL6, OSBPL7,
OSBPL8, OSBPL9, OSCAR, OSCP1, OSER1, OSGEP, OSGEPL1, OSGIN2, OSR1, OSR2, OST4, OSTC, OSTF1, OSTM1, OTOGL, OTOP2, OTUB1, OTUB2, OTUD1, OTUD3, OTUD4, OTUD5, OTUD6B, OTUD7A, OTUD7B,
OTULIN, OTULINL, OTX1, OVCA2, OVOL3, OXA1L, OXCT1, OXGR1, OXLD1, OXNAD1, OXR1, OXSM, OXSR1, OXTR, P2RX1, P2RX4, P2RX5, P2RX6, P2RX7, P2RY1, P2RY10, P2RY11, P2RY12, P2RY2, P2RY6,
P2RY8, P3H1, P3H2, P3H4, P4HA1, P4HA2, P4HA3, P4HB, P4HTM, PA2G4, PAAF1, PAAT, PABIR1, PABIR2, PABIR3, PABPC1, PABPC1L, PABPC4, PABPC4L, PABPN1, PACC1, PACRG, PACRGL, PACS1, PACS2,
PACSIN1, PACSIN2, PACSIN3, PADI2, PAF1, PAFAH1B1, PAFAH1B2, PAFAH1B3, PAFAH2, PAG1, PAGR1, PAH, PAICS, PAIP1, PAIP2, PAIP2B, PAK1, PAK1IP1, PAK2, PAK3, PAK4, PAK5, PAK6, PALB2, PALD1,
PALM, PALM2AKAP2, PALS1, PALS2, PAM, PAM16, PAMR1, PAN2, PAN3, PANK1, PANK2, PANK3, PANK4, PANO1, PANX1, PANX2, PAOX, PAPOLA, PAPOLG, PAPSS1, PAQR3, PAQR4, PAQR5, PAQR7, PAQR8,
PAQR9, PARD3, PARD3B, PARD6A, PARD6B, PARD6G, PARG, PARK7, PARL, PARM1, PARN, PARP1, PARP10, PARP11, PARP12, PARP14, PARP15, PARP16, PARP2, PARP3, PARP4, PARP6, PARP8, PARP9, PARPBP,
PARS2, PARVB, PARVG, PASK, PATJ, PATL1, PATL2, PATZ1, PAWR, PAX2, PAX5, PAX8, PAXBP1, PAXIP1, PAXX, PBDC1, PBK, PBLD, PBRM1, PBX1, PBX2, PBX3, PBXIP1, PC, PCBD2,
PCBP1, PCBP2, PCBP3, PCBP4, PCCA, PCCB, PCDH1, PCDH10, PCDH12, PCDH15, PCDH17, PCDH18, PCDH19, PCDH9, PCDHA2, PCDHA8, PCDHB10, PCDHB11, PCDHB13, PCDHB14, PCDHB2, PCDHB3, PCDHB6, PCDHB7, PCDHB9,
PCDHGA1, PCDHGA10, PCDHGA11, PCDHGA12, PCDHGA6, PCDHGA7, PCDHGA8, PCDHGA9, PCDHGB1, PCDHGB2, PCDHGB3, PCDHGB7, PCDHGC3, PCED1A, PCED1B, PCF11, PCGF1, PCGF2, PCGF3, PCGF5, PCGF6, PCID2, PCIF1, PCK2, PCLAF,
PCLO, PCM1, PCMT1, PCMTD1, PCMTD2, PCNA, PCNP, PCNT, PCNX1, PCNX2, PCNX3, PCNX4, PCOLCE, PCOLCE2, PCP4, PCSK1, PCSK4, PCSK5, PCSK6, PCSK7, PCTP, PCYOX1, PCYOX1L, PCYT1A, PCYT1B,
PCYT2, PDAP1, PDC, PDCD1, PDCD10, PDCD11, PDCD1LG2, PDCD2, PDCD2L, PDCD4, PDCD5, PDCD6, PDCD6IP, PDCD7, PDCL, PDCL2, PDCL3, PDE11A, PDE12, PDE2A, PDE3B, PDE4A, PDE4B, PDE4C, PDE4D,
PDE4DIP, PDE5A, PDE6D, PDE7A, PDE7B, PDE8A, PDF, PDGFA, PDGFB, PDGFC, PDGFRA, PDGFRB, PDHA1, PDHB, PDHX, PDIA3, PDIA4, PDIA5, PDIA6, PDIK1L, PDK1, PDK2, PDK3, PDLIM1, PDLIM2,
PDLIM3, PDLIM5, PDLIM7, PDP2, PDPK1, PDPR, PDRG1, PDS5A, PDS5B, PDSS1, PDSS2, PDXDC1, PDXK, PDXP, PDZD11, PDZD2, PDZD7, PDZD8, PDZD9, PDZK1, PDZK1IP1, PDZRN3, PEA15, PEAK1, PEAK3,
PEAR1, PEBP1, PEBP4, PECAM1, PECR, PEDS1, PEDS1-UBE2V1, PEF1, PEG10, PELI1, PELI3, PELO, PELP1, PEMT, PENK, PEPD, PER1, PER2, PER3, PERP, PES1, PET100, PET117, PEX1, PEX10,
PEX11A, PEX11B, PEX11G, PEX12, PEX13, PEX14, PEX16, PEX19, PEX2, PEX26, PEX3, PEX39, PEX5, PEX5L, PEX6, PEX7, PFAS, PFDN1, PFDN2, PFDN4, PFDN5, PFKFB1, PFKFB2, PFKFB3, PFKFB4,
PFKL, PFKM, PFN1, PFN2, PFN3, PFN4, PGA3, PGAM1, PGAM5, PGAP1, PGAP2, PGAP3, PGAP4, PGAP6, PGBD1, PGBD2, PGBD3, PGBD4, PGBD5, PGCKA1, PGD, PGGHG, PGGT1B, PGK1, PGK2,
PGLS, PGM1, PGM2, PGM2L1, PGM3, PGM5, PGP, PGPEP1, PGRMC1, PGRMC2, PGS1, PHACTR1, PHACTR2, PHACTR3, PHACTR4, PHAF1, PHAX, PHB1, PHB2, PHC1, PHC2, PHC3, PHETA1, PHF1, PHF11,
PHF12, PHF13, PHF14, PHF19, PHF2, PHF20, PHF20L1, PHF21A, PHF23, PHF3, PHF5A, PHF6, PHF7, PHF8, PHGDH, PHIP, PHKA1, PHKA2, PHKB, PHKG2, PHLDA1, PHLDA2, PHLDA3, PHLDB1, PHLDB2,
PHLDB3, PHLPP1, PHLPP2, PHOSPHO1, PHOSPHO2, PHPT1, PHRF1, PHTF1, PHTF2, PHYH, PHYHIP, PHYKPL, PI4K2A, PI4K2B, PI4KA, PI4KB, PIAS1, PIAS2, PIAS3, PIAS4, PIBF1, PICALM, PICK1, PID1, PIDD1,
PIERCE1, PIERCE2, PIEZO1, PIEZO2, PIF1, PIGA, PIGB, PIGBOS1, PIGC, PIGF, PIGG, PIGH, PIGK, PIGL, PIGM, PIGN, PIGO, PIGP, PIGQ, PIGS, PIGT, PIGU, PIGV, PIGW, PIGX,
PIGY, PIGZ, PIH1D1, PIH1D2, PIK3AP1, PIK3C2A, PIK3C2B, PIK3C3, PIK3CA, PIK3CB, PIK3CD, PIK3CG, PIK3IP1, PIK3R1, PIK3R2, PIK3R3, PIK3R4, PIK3R5, PIK3R6, PIKFYVE, PILRA, PIM1, PIM2, PIM3, PIMREG,
PIN1, PIN4, PINK1, PINLYP, PINX1, PIP4K2A, PIP4K2B, PIP4K2C, PIP4P1, PIP4P2, PIP5K1A, PIP5K1B, PIP5K1C, PIP5KL1, PIPOX, PIR, PISD, PITHD1, PITPNA, PITPNC1, PITPNM1, PITPNM2, PITPNM3, PITRM1, PITX1,
PITX3, PIWIL2, PIWIL4, PJA1, PJA2, PJVK, PKD1, PKD2, PKD2L2, PKDCC, PKHD1L1, PKIA, PKIB, PKIG, PKM, PKMYT1, PKN1, PKN2, PKN3, PKNOX1, PKNOX2, PKP2, PKP3, PKP4, PLA1A,
PLA2G12A, PLA2G15, PLA2G2A, PLA2G2D, PLA2G4A, PLA2G4B, PLA2G4C, PLA2G4D, PLA2G6, PLAA, PLAAT1, PLAAT2, PLAAT3, PLAAT4, PLAC1, PLAC8, PLAC9, PLAG1, PLAGL1, PLAGL2, PLAT, PLAU, PLAUR, PLB1, PLBD2,
PLCB1, PLCB3, PLCD1, PLCD3, PLCG1, PLCG2, PLCL1, PLCL2, PLCXD1, PLCXD2, PLD1, PLD2, PLD3, PLD4, PLD5, PLD6, PLEC, PLEK, PLEKHA1, PLEKHA2, PLEKHA3, PLEKHA4, PLEKHA5, PLEKHA6, PLEKHA7,
PLEKHA8, PLEKHB1, PLEKHB2, PLEKHF1, PLEKHF2, PLEKHG1, PLEKHG2, PLEKHG4, PLEKHG5, PLEKHG7, PLEKHH1, PLEKHH2, PLEKHH3, PLEKHJ1, PLEKHM1, PLEKHM2, PLEKHM3, PLEKHO1, PLEKHO2, PLGRKT, PLIN1, PLIN2, PLIN3, PLK1, PLK2,
PLK3, PLK4, PLLP, PLOD1, PLOD2, PLOD3, PLP2, PLPBP, PLPP1, PLPP3, PLPP4, PLPP5, PLPP6, PLPP7, PLPPR2, PLPPR4, PLRG1, PLS1, PLSCR1, PLSCR2, PLSCR3, PLSCR4, PLTP, PLVAP, PLXDC1,
PLXDC2, PLXNA2, PLXNA3, PLXNB1, PLXNB2, PLXNB3, PLXNC1, PLXND1, PM20D1, PM20D2, PMAIP1, PMCH, PMEL, PMEPA1, PMF1, PMFBP1, PML, PMM1, PMM2, PMPCA, PMPCB, PMS1, PMS2, PMVK, PNCK,
PNISR, PNKD, PNKP, PNMA1, PNMA2, PNMA8C, PNN, PNO1, PNOC, PNP, PNPLA1, PNPLA2, PNPLA6, PNPLA7, PNPLA8, PNPO, PNPT1, PNRC1, PNRC2, POC1A, POC1B, POC1B-GALNT4, POC5, PODXL, POFUT1,
POFUT2, POFUT3, POFUT4, POGK, POGLUT1, POGLUT2, POGLUT3, POGZ, POLA1, POLA2, POLB, POLD1, POLD2, POLD3, POLD4, POLDIP2, POLDIP3, POLE, POLE2, POLE3, POLE4, POLG, POLG2, POLH, POLI,
POLK, POLL, POLM, POLN, POLQ, POLR1A, POLR1B, POLR1C, POLR1D, POLR1E, POLR1F, POLR1G, POLR1H, POLR2A, POLR2B, POLR2C, POLR2D, POLR2E, POLR2F, POLR2G, POLR2H, POLR2I, POLR2J, POLR2J3, POLR2K,
POLR2L, POLR2M, POLR3A, POLR3B, POLR3C, POLR3D, POLR3E, POLR3F, POLR3G, POLR3GL, POLR3H, POLR3K, POLRMT, POM121, POM121C, POM121L2, POMGNT1, POMGNT2, POMK, POMP, POMT1, POMT2, PON1, PON2, POP1,
POP4, POP5, POP7, POPDC1, POPDC2, POR, PORCN, POT1, POU2AF1, POU2AF2, POU2AF3, POU2F1, POU2F2, POU2F3, POU3F1, POU3F2, POU4F1, POU6F1, POU6F2, PPA1, PPA2, PPAN, PPARA, PPARD, PPARGC1A,
PPARGC1B, PPAT, PPCDC, PPCS, PPDPF, PPEF1, PPFIA1, PPFIA2, PPFIA3, PPFIA4, PPFIBP1, PPFIBP2, PPHLN1, PPIA, PPIB, PPIC, PPID, PPIE, PPIF, PPIG, PPIH, PPIL1, PPIL2, PPIL3, PPIL4,
PPIL6, PPIP5K2, PPM1A, PPM1B, PPM1D, PPM1F, PPM1G, PPM1H, PPM1J, PPM1K, PPM1L, PPM1M, PPM1N, PPME1, PPOX, PPP1CA, PPP1CB, PPP1CC, PPP1R10, PPP1R11, PPP1R12A, PPP1R12B, PPP1R12C, PPP1R13B, PPP1R13L,
PPP1R14B, PPP1R15A, PPP1R15B, PPP1R16A, PPP1R16B, PPP1R18, PPP1R1A, PPP1R1C, PPP1R2, PPP1R21, PPP1R26, PPP1R35, PPP1R37, PPP1R3B, PPP1R3C, PPP1R3D, PPP1R3E, PPP1R3F, PPP1R42, PPP1R7, PPP1R8, PPP1R9B, PPP2CA, PPP2CB, PPP2R1A,
PPP2R1B, PPP2R2A, PPP2R2D, PPP2R3A, PPP2R3B, PPP2R3C, PPP2R5A, PPP2R5B, PPP2R5C, PPP2R5D, PPP2R5E, PPP3CA, PPP3CB, PPP3CC, PPP3R1, PPP4C, PPP4R1, PPP4R2, PPP4R3A, PPP4R3B, PPP5C, PPP5D1P, PPP6C, PPP6R1, PPP6R2,
PPP6R3, PPRC1, PPT1, PPT2, PPTC7, PPWD1, PPY, PQBP1, PRAC1, PRAC2, PRADC1, PRAF2, PRAG1, PRAME, PRAP1, PRC1, PRCC, PRCP, PRDM1, PRDM10, PRDM11, PRDM15, PRDM2, PRDM4, PRDM5,
PRDM8, PRDX1, PRDX2, PRDX3, PRDX4, PRDX5, PRDX6, PREB, PRELID1, PRELID2, PRELID3A, PRELID3B, PREP, PREPL, PREX1, PRH1, PRICKLE1, PRICKLE2, PRICKLE3, PRICKLE4, PRIM1, PRIM2, PRIMPOL, PRKAA1, PRKAA2,
PRKAB1, PRKAB2, PRKACA, PRKACB, PRKAG1, PRKAG2, PRKAR1A, PRKAR1B, PRKAR2A, PRKAR2B, PRKCA, PRKCB, PRKCD, PRKCE, PRKCH, PRKCI, PRKCQ, PRKCSH, PRKD2, PRKD3, PRKDC, PRKG1, PRKN, PRKRA, PRKRIP1,
PRKX, PRLR, PRMT1, PRMT2, PRMT2IP, PRMT3, PRMT5, PRMT6, PRMT7, PRMT9, PRND, PRNP, PRNT, PROB1, PROCA1, PROKR1, PROM1, PRORP, PROS1, PROSER1, PROSER3, PROX1, PRP4K, PRPF18, PRPF19,
PRPF3, PRPF31, PRPF38A, PRPF38B, PRPF39, PRPF4, PRPF40A, PRPF40B, PRPF6, PRPF8, PRPH, PRPS1, PRPS2, PRPSAP1, PRPSAP2, PRR11, PRR12, PRR13, PRR14, PRR14L, PRR15, PRR15L, PRR16, PRR19, PRR29,
PRR3, PRR34, PRR4, PRR5L, PRR7, PRRC1, PRRC2A, PRRC2B, PRRC2C, PRRG1, PRRG2, PRRG4, PRRT1, PRRT2, PRRT3, PRRT4, PRRX1, PRRX2, PRSS12, PRSS16, PRSS27, PRSS35, PRSS45P, PRSS48, PRSS50,
PRSS51, PRSS55, PRSS56, PRTFDC1, PRUNE1, PRXL2B, PRXL2C, PSAP, PSAT1, PSCA, PSD, PSD4, PSEN1, PSEN2, PSENEN, PSG6, PSG8, PSIP1, PSKH1, PSKH2, PSMA1, PSMA2, PSMA3, PSMA4, PSMA5,
PSMA6, PSMA7, PSMA8, PSMB1, PSMB10, PSMB2, PSMB3, PSMB4, PSMB5, PSMB6, PSMB7, PSMB8, PSMB9, PSMC1, PSMC2, PSMC3, PSMC3IP, PSMC4, PSMC5, PSMC6, PSMD1, PSMD10, PSMD11, PSMD12, PSMD13,
PSMD2, PSMD3, PSMD4, PSMD5, PSMD6, PSMD7, PSMD8, PSMD9, PSME1, PSME2, PSME3, PSME3IP1, PSME4, PSMF1, PSMG1, PSMG2, PSMG4, PSORS1C1, PSPC1, PSPH, PSRC1, PSTK, PSTPIP1, PSTPIP2, PTAR1,
PTBP1, PTBP2, PTBP3, PTCD1, PTCD2, PTCD3, PTCH1, PTDSS1, PTDSS2, PTEN, PTER, PTGDR, PTGER4, PTGES2, PTGES3, PTGES3L, PTGR1, PTGR2, PTGR3, PTGS1, PTGS2, PTH1R, PTHLH, PTK2, PTK2B,
PTK6, PTK7, PTMA, PTMS, PTOV1, PTP4A1, PTP4A2, PTPA, PTPDC1, PTPMT1, PTPN1, PTPN11, PTPN12, PTPN13, PTPN18, PTPN2, PTPN21, PTPN22, PTPN23, PTPN3, PTPN4, PTPN6, PTPN7, PTPN9, PTPRA,
PTPRC, PTPRD, PTPRE, PTPRF, PTPRG, PTPRH, PTPRJ, PTPRK, PTPRM, PTPRO, PTPRQ, PTPRU, PTPRZ1, PTRH1, PTRH2, PTRHD1, PTS, PTTG1, PTTG1IP, PUDP, PUF60, PUM1, PUM2, PUM3, PURA,
PURB, PURG, PUS1, PUS10, PUS3, PUS7, PUS7L, PUSL1, PVR, PVRIG, PWP1, PWWP2A, PWWP2B, PWWP3A, PXDC1, PXDNL, PXK, PXMP2, PXMP4, PXN, PXT1, PXYLP1, PYCARD, PYCR1, PYCR2,
PYCR3, PYDC2, PYGB, PYGO1, PYGO2, PYM1, PYROXD1, PYROXD2, PYURF, QARS1, QDPR, QKI, QNG1, QPCTL, QRFPR, QRICH1, QRSL1, QSER1, QSOX1, QSOX2, QTMAN, QTRT1, QTRT2, R3HCC1, R3HCC1L,
R3HDM1, R3HDM2, R3HDM4, RAB10, RAB11A, RAB11B, RAB11FIP1, RAB11FIP2, RAB11FIP3, RAB11FIP4, RAB11FIP5, RAB12, RAB13, RAB15, RAB17, RAB18, RAB19, RAB1A, RAB1B, RAB20, RAB21, RAB22A, RAB23, RAB24, RAB26,
RAB27A, RAB27B, RAB28, RAB29, RAB2A, RAB2B, RAB30, RAB32, RAB33B, RAB34, RAB35, RAB36, RAB37, RAB39A, RAB39B, RAB3A, RAB3B, RAB3C, RAB3D, RAB3GAP1, RAB3GAP2, RAB3IL1, RAB3IP, RAB40B, RAB40C,
RAB4A, RAB4B, RAB5A, RAB5B, RAB5C, RAB5IF, RAB6A, RAB7A, RAB7B, RAB8A, RAB8B, RAB9A, RAB9B, RABAC1, RABEP1, RABEP2, RABEPK, RABGAP1, RABGAP1L, RABGEF1, RABGGTA, RABGGTB, RABIF, RABL2A, RABL2B,
RABL3, RABL6, RAC1, RAC2, RAC3, RACGAP1, RACK1, RAD1, RAD17, RAD18, RAD21, RAD21L1, RAD23A, RAD23B, RAD50, RAD51, RAD51AP1, RAD51AP2, RAD51B, RAD51C, RAD51D, RAD52, RAD54B, RAD54L, RAD54L2,
RAD9A, RAD9B, RADX, RAE1, RAF1, RAG1, RAG2, RAI1, RAI14, RAI2, RALA, RALB, RALBP1, RALGAPA1, RALGAPA2, RALGAPB, RALGDS, RALGPS1, RALGPS2, RALY, RAMAC, RAMP1, RAMP2, RAN, RANBP1,
RANBP10, RANBP2, RANBP3, RANBP3L, RANBP6, RANBP9, RANGAP1, RANGRF, RAP1B, RAP1GAP, RAP1GDS1, RAP2A, RAP2B, RAP2C, RAPGEF1, RAPGEF2, RAPGEF3, RAPGEF4, RAPGEF5, RAPGEF6, RAPH1, RARA, RARG, RARS1, RARS2,
RASA1, RASA2, RASA3, RASA4, RASA4B, RASAL1, RASAL2, RASAL3, RASD1, RASD2, RASGEF1B, RASGRF1, RASGRP1, RASGRP2, RASGRP3, RASGRP4, RASIP1, RASL11B, RASL12, RASSF1, RASSF2, RASSF4, RASSF5, RASSF6, RASSF7,
RASSF8, RAVER1, RAVER2, RB1, RB1CC1, RBAK, RBAK-RBAKDN, RBBP4, RBBP5, RBBP6, RBBP7, RBBP8, RBBP9, RBCK1, RBFA, RBFOX2, RBIS, RBKS, RBL1, RBL2, RBM10, RBM11, RBM12, RBM12B, RBM14,
RBM15, RBM15B, RBM17, RBM18, RBM19, RBM20, RBM22, RBM23, RBM25, RBM26, RBM27, RBM28, RBM3, RBM33, RBM34, RBM38, RBM39, RBM4, RBM41, RBM42, RBM43, RBM45, RBM46, RBM47, RBM48,
RBM4B, RBM5, RBM6, RBM7, RBM8A, RBMS1, RBMS2, RBMS3, RBMX, RBMX2, RBMXL1, RBP5, RBPJ, RBPMS, RBSN, RBX1, RC3H1, RC3H2, RCAN1, RCAN2, RCAN3, RCBTB1, RCBTB2, RCC1, RCC1L,
RCC2, RCCD1, RCE1, RCHY1, RCL1, RCN2, RCN3, RCOR1, RCOR2, RCOR3, RCSD1, RDH10, RDH11, RDH12, RDH13, RDH14, RDM1, RDX, RECK, RECQL, RECQL4, RECQL5, REEP1, REEP2, REEP3,
REEP4, REEP5, REEP6, REG4, REL, RELA, RELB, RELCH, RELL1, RELL2, RELN, RELT, REM1, RENBP, REPIN1, REPS1, REPS2, RER1, RERE, RERG, RERGL, RESF1, REST, RETNLB, RETREG1,
RETREG2, RETREG3, RETSAT, REV1, REV3L, REX1BD, REXO1, REXO2, REXO4, REXO5, RFC1, RFC2, RFC3, RFC4, RFC5, RFESD, RFFL, RFK, RFLNA, RFNG, RFPL2, RFT1, RFTN1, RFWD3, RFX1,
RFX2, RFX3, RFX5, RFX7, RFXANK, RFXAP, RGCC, RGL1, RGL2, RGL4, RGMB, RGP1, RGPD8, RGS1, RGS10, RGS12, RGS14, RGS16, RGS17, RGS18, RGS19, RGS2, RGS20, RGS3, RGS4,
RGS5, RGS6, RGS7, RGS8, RGS9, RGS9BP, RHBDD1, RHBDD2, RHBDD3, RHBDF1, RHBDF2, RHBDL3, RHBG, RHCE, RHEB, RHEBL1, RHEX, RHNO1, RHOB, RHOBTB1, RHOBTB2, RHOBTB3, RHOC, RHOD, RHOF,
RHOG, RHOH, RHOQ, RHOT1, RHOT2, RHPN1, RHPN2, RIBC1, RIBC2, RIC1, RIC3, RIC8A, RIC8B, RICTOR, RIDA, RIF1, RIGI, RIIAD1, RILP, RILPL1, RILPL2, RIMBP2, RIMKLA, RIMKLB, RIMOC1,
RIMS1, RIMS2, RIMS3, RIN1, RIN2, RIN3, RING1, RINL, RINT1, RIOK1, RIOK2, RIOK3, RIOX1, RIOX2, RIPK1, RIPK2, RIPK3, RIPK4, RIPOR1, RIPOR2, RIT1, RITA1, RLF, RLIG1, RLIM,
RLN1, RMC1, RMDN1, RMDN2, RMDN3, RMI1, RMI2, RMND1, RMND5A, RMND5B, RMP64, RNASE10, RNASE11, RNASE4, RNASE6, RNASEH1, RNASEH2A, RNASEH2B, RNASEH2C, RNASEK, RNASEK-C17orf49, RNASEL, RNASET2, RND1, RND2,
RND3, RNF10, RNF103, RNF11, RNF111, RNF113A, RNF114, RNF115, RNF121, RNF122, RNF123, RNF125, RNF126, RNF13, RNF135, RNF138, RNF139, RNF14, RNF141, RNF144A, RNF144B, RNF145, RNF146, RNF149, RNF150,
RNF151, RNF152, RNF157, RNF166, RNF167, RNF168, RNF169, RNF170, RNF175, RNF180, RNF181, RNF183, RNF185, RNF186, RNF187, RNF19A, RNF19B, RNF2, RNF20, RNF207, RNF208, RNF212, RNF213, RNF214, RNF215,
RNF216, RNF220, RNF225, RNF227, RNF24, RNF25, RNF26, RNF31, RNF32, RNF34, RNF38, RNF40, RNF41, RNF43, RNF44, RNF6, RNF7, RNF8, RNFT1, RNFT2, RNGTT, RNH1, RNLS, RNMT, RNPC3,
RNPEP, RNPEPL1, RNPS1, RO60, ROBO1, ROBO3, ROCK1, ROCK2, ROGDI, ROM1, ROMO1, ROPN1L, ROR1, ROR2, RORB, RP1, RP2, RP9, RPA1, RPA2, RPA3, RPAIN, RPAP1, RPAP2, RPAP3,
RPE, RPEL1, RPF1, RPF2, RPGR, RPGRIP1L, RPH3AL, RPIA, RPL10, RPL10A, RPL11, RPL12, RPL13, RPL13A, RPL14, RPL15, RPL17, RPL17-C18orf32, RPL18, RPL18A, RPL19, RPL21, RPL22, RPL22L1, RPL23,
RPL23A, RPL24, RPL26, RPL26L1, RPL27, RPL27A, RPL28, RPL29, RPL3, RPL30, RPL31, RPL32, RPL34, RPL35, RPL35A, RPL36, RPL36A, RPL36A-HNRNPH2, RPL36AL, RPL37, RPL37A, RPL38, RPL39, RPL39L, RPL3L,
RPL4, RPL41, RPL5, RPL6, RPL7, RPL7A, RPL7L1, RPL8, RPL9, RPLP0, RPLP1, RPLP2, RPN1, RPN2, RPP14, RPP21, RPP25L, RPP30, RPP38, RPP40, RPRD1A, RPRD1B, RPRD2, RPRM, RPRML,
RPS10, RPS10-NUDT3, RPS11, RPS12, RPS13, RPS14, RPS15, RPS15A, RPS16, RPS17, RPS18, RPS19, RPS19BP1, RPS2, RPS20, RPS21, RPS23, RPS24, RPS25, RPS26, RPS27, RPS27A, RPS27L, RPS28, RPS29,
RPS3, RPS3A, RPS4X, RPS5, RPS6, RPS6KA1, RPS6KA2, RPS6KA4, RPS6KA5, RPS6KA6, RPS6KB1, RPS6KB2, RPS6KC1, RPS6KL1, RPS7, RPS8, RPS9, RPSA, RPTOR, RPUSD1, RPUSD2, RPUSD3, RPUSD4, RRAGA, RRAGB,
RRAGC, RRAGD, RRAS, RRAS2, RRBP1, RREB1, RRH, RRM1, RRM2, RRM2B, RRN3, RRP1, RRP12, RRP15, RRP1B, RRP36, RRP7A, RRP8, RRP9, RRS1, RSAD1, RSAD2, RSBN1, RSBN1L, RSF1,
RSL1D1, RSL24D1, RSPH1, RSPH14, RSPH3, RSPH4A, RSPH6A, RSPO2, RSPRY1, RSRC1, RSRC2, RSRP1, RSU1, RTCA, RTCB, RTEL1, RTEL1-TNFRSF6B, RTF1, RTF2, RTKN, RTKN2, RTL10, RTL5, RTL8A, RTL8C,
RTL9, RTN2, RTN3, RTN4, RTN4IP1, RTN4RL2, RTP3, RTP4, RTRAF, RTTN, RUBCN, RUBCNL, RUFY1, RUFY2, RUFY3, RUFY4, RUMY1, RUMY4, RUNDC1, RUNDC3A, RUNDC3B, RUNX1, RUNX1T1, RUNX2, RUNX3,
RUSC1, RUSC2, RUSF1, RUVBL1, RUVBL2, RWDD1, RWDD2A, RWDD2B, RWDD3, RWDD4, RXFP1, RXFP3, RXRA, RXRB, RXYLT1, RYBP, RYK, RYR2, RYR3, S100A11, S100A14, S100A2, S100A5, S100A6, S100A7A,
S100B, S100PBP, S100Z, S1PR1, S1PR2, SAA1, SAA2, SAA2-SAA4, SAAL1, SAC3D1, SACK1D, SACK1G, SACM1L, SACS, SAE1, SAFB, SAFB2, SAMD10, SAMD11, SAMD12, SAMD13, SAMD14, SAMD15, SAMD3, SAMD4A,
SAMD4B, SAMD5, SAMD8, SAMD9, SAMD9L, SAMM50, SAMSN1, SAMTOR, SANBR, SAP130, SAP18, SAP30, SAP30BP, SAP30L, SAPCD2, SAR1A, SAR1B, SARAF, SARM1, SARNP, SARS1, SARS2, SART1, SART3, SASH3,
SASS6, SAT1, SAT2, SATB1, SATB2, SATL1, SAV1, SAXO1, SAXO2, SAXO5, SAXO6, SAYSD1, SBDS, SBF1, SBF2, SBK1, SBNO1, SBNO2, SBSPON, SC5D, SCAF1, SCAF11, SCAF4, SCAF8, SCAI,
SCAMP1, SCAMP2, SCAMP3, SCAMP4, SCAMP5, SCAND1, SCAP, SCAPER, SCARB2, SCARF1, SCCPDH, SCD, SCD5, SCFD1, SCFD2, SCG2, SCGB2A1, SCGB2B2, SCIMP, SCIN, SCLT1, SCLY, SCMH1, SCML1, SCML2,
SCML4, SCN1A, SCN2A, SCN3A, SCN3B, SCN4B, SCN5A, SCN7A, SCN8A, SCN9A, SCNM1, SCNN1A, SCNN1B, SCNN1G, SCO1, SCO2, SCOC, SCP2, SCPEP1, SCRG1, SCRIB, SCRN2, SCRN3, SCRT1, SCRT2,
SCT, SCUBE1, SCUBE2, SCUBE3, SCYGR10, SCYL1, SCYL2, SCYL3, SDAD1, SDC1, SDC2, SDC3, SDC4, SDCBP, SDCBP2, SDCCAG8, SDE2, SDF2, SDF2L1, SDF4, SDHA, SDHAF1, SDHAF2, SDHAF3, SDHAF4,
SDHB, SDHC, SDHD, SDK1, SDK2, SDR39U1, SDR42E1, SDS, SDSL, SEC11A, SEC11C, SEC13, SEC14L1, SEC14L2, SEC14L5, SEC16A, SEC16B, SEC22A, SEC22B, SEC22C, SEC23A, SEC23B, SEC23IP, SEC24A, SEC24B,
SEC24C, SEC24D, SEC31A, SEC31B, SEC61A1, SEC61A2, SEC61B, SEC61G, SEC62, SEC63, SECISBP2, SECISBP2L, SECTM1, SEH1L, SEL1L, SEL1L3, SELENOF, SELENOH, SELENOI, SELENOK, SELENOM, SELENON, SELENOO, SELENOP, SELENOS,
SELENOT, SELENOW, SELL, SELPLG, SEM1, SEMA3A, SEMA3B, SEMA3C, SEMA3D, SEMA3E, SEMA3F, SEMA3G, SEMA4A, SEMA4B, SEMA4C, SEMA4D, SEMA4F, SEMA4G, SEMA5A, SEMA5B, SEMA6A, SEMA6B, SEMA6C, SEMA6D, SEMA7A,
SENP1, SENP2, SENP3, SENP3-EIF4A1, SENP5, SENP6, SENP7, SENP8, SEPHS1, SEPHS2, SEPSECS, SEPTIN1, SEPTIN10, SEPTIN11, SEPTIN2, SEPTIN3, SEPTIN4, SEPTIN5, SEPTIN6, SEPTIN7, SEPTIN8, SEPTIN9, SERAC1, SERBP1, SERF2,
SERGEF, SERHL2, SERINC1, SERINC3, SERINC4, SERINC5, SERP1, SERPINB1, SERPINB10, SERPINB8, SERPINB9, SERPINE1, SERPINE2, SERPINF1, SERPINH1, SERPINI1, SERTAD1, SERTAD2, SERTAD3, SERTM2, SESN1, SESN2, SESN3, SESTD1, SET,
SETBP1, SETD1A, SETD1B, SETD2, SETD3, SETD4, SETD5, SETD6, SETD7, SETD9, SETDB1, SETDB2, SETMAR, SETX, SEZ6, SEZ6L, SEZ6L2, SF1, SF3A1, SF3A2, SF3A3, SF3B1, SF3B2, SF3B3, SF3B4,
SF3B5, SF3B6, SFI1, SFMBT1, SFMBT2, SFN, SFPQ, SFR1, SFRP4, SFSWAP, SFT2D1, SFT2D2, SFT2D3, SFTA2, SFTA3, SFTPA2, SFTPB, SFXN1, SFXN2, SFXN3, SFXN4, SFXN5, SGCA, SGCB, SGCD,
SGCE, SGF29, SGK1, SGK3, SGMS1, SGMS2, SGO1, SGO2, SGPL1, SGPP1, SGPP2, SGSH, SGSM1, SGSM2, SGSM3, SGTA, SGTB, SH2B1, SH2B2, SH2B3, SH2D2A, SH2D3A, SH2D3C, SH2D4A, SH2D4B,
SH2D5, SH2D6, SH2D7, SH3BGR, SH3BGRL, SH3BGRL2, SH3BGRL3, SH3BP1, SH3BP2, SH3BP4, SH3BP5, SH3BP5L, SH3D19, SH3GL1, SH3GL3, SH3GLB1, SH3GLB2, SH3KBP1, SH3PXD2B, SH3RF1, SH3RF2, SH3RF3, SH3TC1, SH3YL1, SHARPIN,
SHB, SHBG, SHC1, SHC3, SHC4, SHCBP1, SHF, SHFL, SHISA2, SHISA3, SHISA5, SHISA8, SHKBP1, SHLD1, SHLD2, SHLD3, SHMT1, SHMT2, SHOC1, SHOC2, SHOX2, SHPK, SHPRH, SHQ1, SHROOM1,
SHROOM3, SIAE, SIAH1, SIAH2, SIDT1, SIDT2, SIGIRR, SIGLEC10, SIGLEC6, SIGMAR1, SIK2, SIK3, SIKE1, SIL1, SIMC1, SIN3A, SIN3B, SINHCAF, SIPA1, SIPA1L1, SIPA1L2, SIPA1L3, SIRAL1, SIRAL2, SIRPG,
SIRT1, SIRT2, SIRT3, SIRT4, SIRT5, SIRT6, SIT1, SIVA1, SIX3, SIX4, SIX5, SKA1, SKA2, SKA3, SKAP1, SKAP2, SKI, SKIC2, SKIC3, SKIC8, SKIDA1, SKIL, SKP1, SKP2, SLA,
SLAIN1, SLAIN2, SLAMF1, SLAMF6, SLAMF7, SLAMF8, SLBP, SLC10A2, SLC10A3, SLC10A7, SLC11A2, SLC12A1, SLC12A2, SLC12A4, SLC12A5, SLC12A6, SLC12A7, SLC12A8, SLC12A9, SLC14A1, SLC14A2, SLC15A3, SLC15A4, SLC16A1, SLC16A10,
SLC16A11, SLC16A13, SLC16A14, SLC16A2, SLC16A3, SLC16A6, SLC16A7, SLC16A9, SLC17A3, SLC17A5, SLC17A6, SLC17A7, SLC17A9, SLC18A1, SLC18B1, SLC19A1, SLC19A2, SLC1A1, SLC1A3, SLC1A4, SLC1A5, SLC1A6, SLC20A1, SLC20A2, SLC22A11

Transcription factor: IRF4 (interferon regulatory factor 4)
